Organism: Xenopus tropicalis
Source: Alliance of Genome Resources disease annotations
Evidence codes: IEA electronic annotation

Associated genes (1):
- hmgb3 (high mobility group box 3): implicated via orthology, IEA based on HMGB3 (Hsa)

Disease: syndromic microphthalmia 13
A syndromic microphthalmia characterized by colobomatous microphthalmia, microcephaly, short stature, and psychomotor retardation that has material basis in mutation in the HMGB3 gene on chromosome Xq28.
Identifier: DOID:0111811
Synonyms: colobomatous microphthalmia with microcephaly, short stature, and psychomotor retardation; MAINE MICROPHTHALMOS; MCOPS13; X-linked colobomatous microphthalmia-microcephaly-intellectual disability-short stature syndrome
Parent terms: is a X-linked monogenic disease; is a syndromic microphthalmia; is a microcephaly
